microRNA set: PRAMEF4
Species: Homo sapiens
Database: miEAA, miRTarBase mature

microRNAs (14):
hsa-miR-10b-3p, hsa-miR-1250-3p, hsa-miR-181a-5p, hsa-miR-181b-5p, hsa-miR-181c-5p, hsa-miR-181d-5p, hsa-miR-3942-3p, hsa-miR-4262, hsa-miR-4305, hsa-miR-5100, hsa-miR-517-5p, hsa-miR-5684, hsa-miR-6777-3p, hsa-miR-892c-5p
